Organism: Homo sapiens
Source: Enrichr library Rummagene kinases
Set type: gene sets mined from supplementary tables of open-access papers
Resource: https://rummagene.com/

Genes (40):
- AR (androgen receptor)
- CALM1 (calmodulin 1)
- CAMK2A (calcium/calmodulin dependent protein kinase II alpha)
- CAMK2G (calcium/calmodulin dependent protein kinase II gamma)
- CEBPB (CCAAT enhancer binding protein beta)
- CHRM3 (cholinergic receptor muscarinic 3)
- DLG4 (discs large MAGUK scaffold protein 4)
- DUSP7 (dual specificity phosphatase 7)
- ESR1 (estrogen receptor 1)
- GABRB2 (gamma-aminobutyric acid type A receptor subunit beta2)
- GABRG2 (gamma-aminobutyric acid type A receptor subunit gamma2)
- GRIN2A (glutamate ionotropic receptor NMDA type subunit 2A)
- HOMER1 (homer scaffold protein 1)
- HTR2A (5-hydroxytryptamine receptor 2A)
- KCNB1 (potassium voltage-gated channel subfamily B member 1)
- KCNH1 (potassium voltage-gated channel subfamily H member 1)
- KCNMA1 (potassium calcium-activated channel subfamily M alpha 1)
- KCNQ5 (potassium voltage-gated channel subfamily Q member 5)
- KCNV1 (potassium voltage-gated channel modifier subfamily V member 1)
- MAP1A (microtubule associated protein 1A)
- MAP2K1 (mitogen-activated protein kinase kinase 1)
- MAPK1 (mitogen-activated protein kinase 1)
- MET (MET proto-oncogene, receptor tyrosine kinase)
- NR3C1 (nuclear receptor subfamily 3 group C member 1)
- PLCB1 (phospholipase C beta 1)
- PPARGC1A (PPARG coactivator 1 alpha)
- PRKCB (protein kinase C beta)
- RGS4 (regulator of G protein signaling 4)
- RPS6KA3 (ribosomal protein S6 kinase A3)
- SHANK1 (SH3 and multiple ankyrin repeat domains 1)
- SMAD3 (SMAD family member 3)
- SNAP25 (synaptosome associated protein 25)
- SNCA (synuclein alpha)
- STX1A (syntaxin 1A)
- STXBP1 (syntaxin binding protein 1)
- STXBP5 (syntaxin binding protein 5)
- SV2B (synaptic vesicle glycoprotein 2B)
- SYT1 (synaptotagmin 1)
- THRB (thyroid hormone receptor beta)
- VAMP7 (vesicle associated membrane protein 7)

Gene list: PMC6815046-13073 2019 678 MOESM3 ESM.xlsx-MET-Unnamed 0 MET
Study: PMC6815046
